# abnormal nasal pit morphology

Organism: Mus musculus
Source: Mouse Genome Informatics, Mammalian Phenotype annotations of single-gene genotypes

any structural anomaly of one or both of a pair of depressions formed in the developing face that give rise to the rostral portion of the nasal meatus; the nasal pits indent the fronto-nasal process and divide it into a medial and two lateral nasal processes

Genes whose perturbation gives this phenotype (8):
- am (amputated): am/am PMID:744952
- Chd7 (chromodomain helicase DNA binding protein 7): Chd7<Gt(S20-7E1)Sor>/Chd7<Gt(S20-7E1)Sor> PMID:17334657
- Dlx5 (distal-less homeobox 5): Dlx5<tm1Jlr>/Dlx5<tm1Jlr> PMID:12533617
- Esrp1 (epithelial splicing regulatory protein 1): Esrp1<tm1.2Rpc>/Esrp1<tm1.2Rpc> PMID:32253237
- Hesx1 (homeobox gene expressed in ES cells): Hesx1<tm1Icar>/Hesx1<tm1Icar> PMID:9620767
- Shh (sonic hedgehog signaling molecule): Shh<tm1Chg>/Shh<tm1Chg> PMID:8837770
- Tfap2a (transcription factor AP-2, alpha): Tfap2a<tm1Will>/Tfap2a<tm2.1Will> PMID:25381013
- Wdr11 (WD repeat domain 11): Wdr11<Gt(Ayu21-KBW205)Imeg>/Wdr11<Gt(Ayu21-KBW205)Imeg> PMID:29263200

Further genes annotated to more specific terms (2):
Pax6, Tcof1

Identifier: MP:0006306
Synonyms: abnormal olfactory pit morphology
Parent terms: is a abnormal respiratory system development; is a abnormal craniofacial development
Child terms with annotated genes: absent nasal pit (3)
